# PTPN11

Organism: Homo sapiens
Source: Harmonizome dataset Hub Proteins Protein-Protein Interactions
Set type: hub protein
Association: protein-hub protein associations from aggregated protein-protein interaction data
Measurement: association by data aggregation

protein tyrosine phosphatase, non-receptor type 11. The protein encoded by this gene is a member of the protein tyrosine phosphatase (PTP) family. PTPs are known to be signaling molecules that regulate a variety of cellular processes including cell growth, differentiation, mitotic cycle, and oncogenic transformation. This PTP contains two tandem Src homology-2 domains, which function as phospho-tyrosine binding domains and mediate the interaction of this PTP with its substrates. This PTP is widely expressed in most tissues and plays a regulatory role in various cell signaling events that are important for a diversity of cell functions, such as mitogenic activation, metabolic control, transcription regulation, and cell migration. Mutations in this gene are a cause of Noonan syndrome as well as acute myeloid leukemia. Two transcript variants encoding different isoforms have been found for this gene. [provided by RefSeq, May 2012] (NCBI Entrez Gene Database, 5781)

Genes (167):
BTLA, MPZL1, IGF1R, EPOR, EPB42, SIGLEC12, SHC1, DAB1, IRS1, SOCS3, LYN, PTK2B, ALDOC, SOS1, GAPDH, LEPR, LIFR, CSF2RB, MAPK3, CAV1, KIR2DL2, IL6ST, RET, TYK2, SYK,
CTNND1, GRB7, LILRB3, GAB4, SELE, IFNAR1, CEACAM1, SIGLEC11, PLCG1, KIR3DL1, ERBB4, PILRA, BCR, ROS1, IRS4, CSF3R, IRS2, ABL1, CTLA4, KIR2DL4, SYNCRIP, JAK3, HEATR6, LCP2, EPHA2,
CD33, SIRPA, GAB3, CAT, FRS2, PIK3R1, SPRY2, TIE1, EGFR, HBA2, CXCR4, INSR, IL22RA1, TBK1, FGFR3, FLT1, PECAM1, AXL, CCKBR, KIR2DL3, ABL2, PTPN11, PFKM, PIK3CG, CBL,
CTNNB1, GRIN2B, VAV3, NEDD9, PDGFRA, VAV1, NTRK2, IKBKB, LCK, FRS3, VAV2, TEK, GAB1, PTK2, KIR2DL1, KIT, TREML1, STAT3, EPB41, PRKCA, DDR1, FYN, SLAMF6, MS4A2, ERBB2,
BCAR1, GRIN1, JAK1, LAIR1, PRKCH, LAT, MVP, KIR3DL2, BDKRB2, SPRY1, PIK3R2, ANK1, CRKL, KLRC1, NTRK1, IFNGR1, PDGFRB, LILRB4, SMARCC1, PTPN6, FCGR2B, CDH5, FCRL3, PRKCB, SIGLEC9,
IFNGR2, PLCG2, MET, PXN, SIGLEC5, LUC7L3, ACTN4, MAP3K4, TNFRSF1A, INPP5D, STAT5A, ARHGAP1, STAT5B, PTPN1, SRC, CHUK, SLAMF1, GRB2, PIK3CA, HNRNPU, MPIG6B, ALK, PRLR, S100A8, IL4R,
SIGLEC7, CRK, MAP3K5, JAK2, LY9, STAT1, MPL, KIR2DL5A, GHR, FLT4, SIT1, KDR, PILRB, PAG1, CD84, GAB2, IRF8

Link: http://www.ncbi.nlm.nih.gov/gene/5781
